GO term: chondroblast differentiation
Species: Homo sapiens
Database: Gene Ontology annotations
Description: The process in which a mesenchymal cell, acquires specialized structural and/or functional features of a chondroblast. Differentiation includes the processes involved in commitment of a cell to a chondroblast fate. A chondroblast is a precursor cell to chondrocytes.
Identifier: GO:0060591
Parent terms: is a cell differentiation; part of cartilage development
Aspect: biological process
Evidence codes: IDA direct assay

Genes annotated directly (3):
- GDF5 (growth differentiation factor 5): involved in, IDA PMID:25092592
- FGF4 (fibroblast growth factor 4): involved in, IDA PMID:17167778
- FGF2 (fibroblast growth factor 2): involved in, IDA PMID:17167778
